microRNA set: mammary gland formation (GO:0060592)
Species: Mus musculus
Database: miEAA, GO Annotations indirect mature

microRNAs (3):
mmu-miR-106b-5p, mmu-miR-17-5p, mmu-miR-20a-5p
